Organism: Homo sapiens
Source: miEAA, Published Diseases mature

microRNAs (114):
- hsa-miR-21-5p
- hsa-miR-324-5p
- hsa-miR-324-3p
- hsa-miR-516b-5p
- hsa-miR-664a-3p
- hsa-miR-548d-3p
- hsa-miR-199a-5p
- hsa-miR-548a-3p
- hsa-miR-595
- hsa-miR-30a-5p
- hsa-miR-644a
- hsa-let-7e-5p
- hsa-miR-331-3p
- hsa-miR-30e-5p
- hsa-miR-215-5p
- hsa-miR-200c-3p
- hsa-miR-598-3p
- hsa-let-7b-5p
- hsa-miR-362-5p
- hsa-miR-652-3p
- hsa-miR-29c-3p
- hsa-miR-345-5p
- hsa-miR-320c
- hsa-miR-628-3p
- hsa-miR-15b-3p
- hsa-miR-374b-5p
- hsa-miR-106b-5p
- hsa-miR-125b-5p
- hsa-miR-25-3p
- hsa-miR-155-5p
- hsa-miR-195-5p
- hsa-miR-181b-5p
- hsa-miR-122-5p
- hsa-miR-29b-2-5p
- hsa-miR-495-3p
- hsa-let-7c-5p
- hsa-miR-101-3p
- hsa-miR-584-5p
- hsa-miR-1233-3p
- hsa-miR-194-5p
- hsa-miR-597-5p
- hsa-miR-590-5p
- hsa-miR-548c-3p
- hsa-miR-146b-5p
- hsa-miR-501-5p
- hsa-miR-181a-2-3p
- hsa-miR-20a-5p
- hsa-miR-454-3p
- hsa-miR-18a-3p
- hsa-miR-660-5p
- hsa-miR-23a-3p
- hsa-miR-26b-5p
- hsa-miR-367-5p
- hsa-let-7g-5p
- hsa-miR-410-3p
- hsa-let-7d-5p
- hsa-miR-7-5p
- hsa-miR-151a-3p
- hsa-miR-142-5p
- hsa-miR-363-3p
- hsa-miR-496
- hsa-miR-106a-5p
- hsa-miR-558
- hsa-let-7i-5p
- hsa-miR-192-5p
- hsa-miR-891b
- hsa-miR-421
- hsa-miR-29a-3p
- hsa-miR-521
- hsa-miR-378a-3p
- hsa-miR-99b-5p
- hsa-miR-223-5p
- hsa-miR-532-5p
- hsa-miR-29b-3p
- hsa-miR-1299
- hsa-miR-93-5p
- hsa-miR-590-3p
- hsa-miR-140-3p
- hsa-miR-608
- hsa-miR-22-3p
- hsa-miR-146a-5p
- hsa-miR-27b-3p
- hsa-miR-520d-3p
- hsa-miR-934
- hsa-miR-126-3p
- hsa-miR-411-5p
- hsa-miR-181c-5p
- hsa-miR-24-2-5p
- hsa-miR-143-3p
- hsa-miR-1305
- hsa-miR-362-3p
- hsa-miR-138-2-3p
- hsa-miR-342-5p
- hsa-miR-137-3p
- hsa-miR-32-3p
- hsa-miR-183-5p
- hsa-miR-23b-3p
- hsa-miR-181a-5p
- hsa-miR-382-5p
- hsa-miR-96-5p
- hsa-miR-20b-5p
- hsa-miR-22-5p
- hsa-miR-222-3p
- hsa-miR-33b-5p
- hsa-miR-320d
- hsa-miR-335-5p
- hsa-miR-7-1-3p
- hsa-miR-34a-3p
- hsa-miR-374a-5p
- hsa-miR-26a-5p
- hsa-miR-424-3p
- hsa-miR-505-5p
- hsa-miR-27a-3p
- hsa-miR-221-3p

microRNA set: psoriasis downregulated
